Organism: Homo sapiens
Source: Harmonizome dataset GO Biological Process Annotations 2023
Set type: biological process
Association: gene-biological process associations from curated gene annotations
Measurement: association by literature curation

Genes (15):
- GPER1 (G protein-coupled estrogen receptor 1)
- CD200 (CD200 molecule)
- AMH (anti-Mullerian hormone)
- CD74 (CD74 molecule)
- LYN (LYN proto-oncogene, Src family tyrosine kinase)
- GPR137B (G protein-coupled receptor 137B)
- CD84 (CD84 molecule)
- MYO18A (myosin XVIIIA)
- SHPK (sedoheptulokinase)
- MFHAS1 (multifunctional ROCO family signaling regulator 1)
- PLA2G10 (phospholipase A2 group X)
- PLA2G2A (phospholipase A2 group IIA)
- LCK (LCK proto-oncogene, Src family tyrosine kinase)
- PLSCR1 (phospholipid scramblase 1)
- PJA2 (praja ring finger ubiquitin ligase 2)

Gene set: regulation of leukocyte activation
Any process that modulates the frequency, rate, or extent of leukocyte activation. (Gene Ontology, GO_0002694)
Link: http://amigo.geneontology.org/amigo/term/GO_0002694
